Organism: Homo sapiens
Source: Human Phenotype Ontology gene annotations

Genes with this phenotype in their diseases (8):
- IL1RN (interleukin 1 receptor antagonist): sterile multifocal osteomyelitis with periostitis and pustulosis (OMIM:612852, 1/1)
- B3GALT6 (beta-1,3-galactosyltransferase 6): spondyloepimetaphyseal dysplasia with joint laxity, type 1, with or without fractures (OMIM:271640)
- GNPNAT1 (glucosamine-phosphate N-acetyltransferase 1): rhizomelic dysplasia, Ain-Naz type (OMIM:619598, 1/1)
- GLB1 (galactosidase beta 1): mucopolysaccharidosis type 4B (OMIM:253010)
- SLC13A1 (solute carrier family 13 member 1): hyposulfatemia with skeletal dysplasia (OMIM:621654, 1/1)
- GALNS (galactosamine (N-acetyl)-6-sulfatase): mucopolysaccharidosis type 4A (OMIM:253000)
- TRIP11 (thyroid hormone receptor interactor 11): achondrogenesis type IA (OMIM:200600, 1/1)
- TRPV4 (transient receptor potential cation channel subfamily V member 4): metatropic dysplasia (OMIM:156530, 2/2)

Further genes annotated to more specific terms (2):
DYM, RMRP

Phenotype: Flaring of rib cage
The presence of wide, concave anterior rib ends.
Identifier: HP:0000904
Synonyms: Anterior flaring of ribs
Parent terms: is a Abnormal rib morphology
Child terms with annotated genes: Flaring of lower rib cage (2)
